Organism: Sus scrofa
Source: Gene Ontology annotations
Aspect: molecular function
Evidence codes: IEA electronic annotation

Genes annotated directly (1):
- SC5D (sterol-C5-desaturase): enables, IEA

GO term: sterol desaturase activity
Catalysis of the introduction of a double bond into a sterol molecule.
Identifier: GO:0070704
Parent terms: is a oxidoreductase activity, acting on paired donors, with oxidation of a pair of donors resulting in the reduction of molecular oxygen to two molecules of water
Child terms with annotated genes: C-5 sterol desaturase activity (1); delta7-sterol 5(6)-desaturase activity (1)
